# inherited primary ovarian failure

Organism: Homo sapiens
Source: GenCC gene-disease validity submissions

Genes (5):
- TUFM (Tu translation elongation factor, mitochondrial): limited (autosomal recessive, PanelApp Australia) PMID:37461298
- NR5A1 (nuclear receptor subfamily 5 group A member 1): strong (autosomal dominant, PanelApp Australia) PMID:31513305
- ANKRD31 (ankyrin repeat domain 31): strong (autosomal dominant, PanelApp Australia) PMID:31003867 PMID:34257419
- LHX8 (LIM homeobox 8): limited (autosomal dominant, PanelApp Australia) PMID:36029299
- SOHLH2 (spermatogenesis and oogenesis specific basic helix-loop-helix 2): limited (autosomal dominant, PanelApp Australia) PMID:19014927 PMID:24524832

Identifier: MONDO:0019852
